MST1R (macrophage stimulating 1 receptor)
Homo sapiens, KEA3, PhosD.All library

Content: substrates predicted by PhosD

Predicted substrates (37):
- ABL2 (ABL proto-oncogene 2, non-receptor tyrosine kinase)
- AKT1 (AKT serine/threonine kinase 1)
- BLK (BLK proto-oncogene, Src family tyrosine kinase)
- BTK (Bruton tyrosine kinase)
- DAPK3 (death associated protein kinase 3)
- EGFR (epidermal growth factor receptor)
- EPOR (erythropoietin receptor)
- FES (FES proto-oncogene, tyrosine kinase)
- FGR (FGR proto-oncogene, Src family tyrosine kinase)
- HCK (HCK proto-oncogene, Src family tyrosine kinase)
- ITGB4 (integrin subunit beta 4)
- ITK (IL2 inducible T cell kinase)
- JAK2 (Janus kinase 2)
- KDR (kinase insert domain receptor)
- LCK (LCK proto-oncogene, Src family tyrosine kinase)
- LRIG1 (leucine rich repeats and immunoglobulin like domains 1)
- LYN (LYN proto-oncogene, Src family tyrosine kinase)
- MATK (megakaryocyte-associated tyrosine kinase)
- MET (MET proto-oncogene, receptor tyrosine kinase)
- MST1R (macrophage stimulating 1 receptor)
- PASK (PAS domain containing serine/threonine kinase)
- PLXNB1 (plexin B1)
- PLXNB2 (plexin B2)
- PLXNB3 (plexin B3)
- PTK6 (protein tyrosine kinase 6)
- PTPRB (protein tyrosine phosphatase receptor type B)
- PTPRG (protein tyrosine phosphatase receptor type G)
- PTPRJ (protein tyrosine phosphatase receptor type J)
- PTPRK (protein tyrosine phosphatase receptor type K)
- PTPRO (protein tyrosine phosphatase receptor type O)
- RELA (RELA proto-oncogene, NF-kB subunit)
- SRC (SRC proto-oncogene, non-receptor tyrosine kinase)
- SYK (spleen associated tyrosine kinase)
- TEC (tec protein tyrosine kinase)
- TXK (TXK tyrosine kinase)
- YES1 (YES proto-oncogene 1, Src family tyrosine kinase)
- ZAP70 (zeta chain of T cell receptor associated protein kinase 70)
